atrial fibrillation, familial, 11
Homo sapiens, GenCC gene-disease validity submissions

Identifier: MONDO:0013544

Genes (1):
- GJA5 (gap junction protein alpha 5): moderate (autosomal dominant, Ambry Genetics); strong (autosomal dominant, Labcorp Genetics (formerly Invitae)) PMID:16790700 PMID:20650941; moderate (autosomal dominant, PanelApp Australia) PMID:16790700 PMID:20650941
